# abnormal quadriceps morphology

Organism: Mus musculus
Source: Mouse Genome Informatics, Mammalian Phenotype annotations of single-gene genotypes

any structural anomaly of the group of four muscles (rectus femoris, vastus intermedius, vastus lateralis, and vastus medialis) which extend down the front of the thigh and are the major extensors of the knee joint

Genes whose perturbation gives this phenotype (6):
- Col12a1 (collagen, type XII, alpha 1): Col12a1<tm1Debi>/Col12a1<tm1Debi> PMID:24334604
- R3hdml (R3H domain containing-like): R3hdml<tm1Mita>/R3hdml<tm1Mita> PMID:31524320
- Klhl31 (kelch-like 31): Klhl31<em1Eno>/Klhl31<em1Eno> PMID:28872460
- Pbx4 (pre B cell leukemia homeobox 4): Pbx4<em2Hncs>/Pbx4<em2Hncs> PMID:38230761
- Ttn (titin): Ttn<tm1.1Isrd>/Ttn<+> PMID:20855473
- Lamc1 (laminin, gamma 1): Lamc1<tm1Strl>/Lamc1<tm1.2Strl> PMID:22767514

Further genes annotated to more specific terms (20):
- Hif1an (hypoxia-inducible factor 1, alpha subunit inhibitor)
- Mstn (myostatin)
- Trim63 (tripartite motif-containing 63)
- Trim55 (tripartite motif-containing 55)
- Syisl (Synpo2 intron sense-overlapping lncRNA)
- Sspn (sarcospan)
- Mtm1 (X-linked myotubular myopathy gene 1)
- H6pd (hexose-6-phosphate dehydrogenase (glucose 1-dehydrogenase))
- Inhba (inhibin beta-A)
- Fst (follistatin)
- Dmd (dystrophin, muscular dystrophy)
- Stim1 (stromal interaction molecule 1)
- Wfikkn2 (WAP, follistatin/kazal, immunoglobulin, kunitz and netrin domain containing 2)
- Wfikkn1 (WAP, FS, Ig, KU, and NTR-containing protein 1)
- Cox7a2l (cytochrome c oxidase subunit 7A2 like)
- Lmna (lamin A)
- Kbtbd13 (kelch repeat and BTB (POZ) domain containing 13)
- Igfbp3 (insulin-like growth factor binding protein 3)
- Tmem182 (transmembrane protein 182)
- Selenon (selenoprotein N)

Identifier: MP:0010225
Synonyms: abnormal quadriceps extensor morphology; abnormal quadriceps femoris morphology; abnormal quadriceps muscle morphology; abnormal quads morphology
Parent terms: is a abnormal hindlimb morphology; is a abnormal limb muscle morphology
Child terms with annotated genes: abnormal quadriceps weight (20)
